Adrenocortical Carcinoma
Homo sapiens, Comparative Toxicogenomics Database

Identifier: MESH:D018268

Marker or mechanism genes (19):
- BSG (basigin (Ok blood group)): PMID 36574092
- RB1 (RB transcriptional corepressor 1): PMID 24747642
- SPARC (secreted protein acidic and cysteine rich): PMID 22156929
- TERT (telomerase reverse transcriptase): PMID 24747642
- CDKN2A (cyclin dependent kinase inhibitor 2A): PMID 24747642
- CTNNB1 (catenin beta 1): PMID 24747642
- RRM1 (ribonucleotide reductase catalytic subunit M1): PMID 22547773
- IGF1R (insulin like growth factor 1 receptor): PMID 22407999
- MED12 (mediator complex subunit 12): PMID 24747642
- IGF2 (insulin like growth factor 2): PMID 21521927, 23417626
- BAP1 (BRCA1 associated deubiquitinase 1): PMID 25231345
- MEN1 (menin 1): PMID 24747642
- BRAF (B-Raf proto-oncogene, serine/threonine kinase): PMID 23585556
- TOP2A (DNA topoisomerase II alpha): PMID 23533247
- ABCB1 (ATP binding cassette subfamily B member 1): PMID 12015757
- TP53 (tumor protein p53): PMID 23585556, 24747642, 9815696
- EGFR (epidermal growth factor receptor): PMID 23585556
- DAXX (death domain associated protein): PMID 24747642
- ZNRF3 (zinc and ring finger 3): PMID 24747642
